Organism: Rattus norvegicus
Source: Reactome, Enrichment Map gene sets
Note: members projected from human orthologs

Genes (13):
Fgf1, Fgf16, Fgf17, Fgf18, Fgf2, Fgf20, Fgf23, Fgf4, Fgf5, Fgf8, Fgf9, Fgfr3, Plcg1

Pathway: Phospholipase C-mediated cascade; FGFR3
Identifier: R-RNO-5654227.1
